Module: respiratory electron transport chain (mitochondrion) (M216)
Species: Homo sapiens
Database: Blood transcription modules (Li and others, 2014)

Genes (12):
COX6A1, UQCR10, NDUFS6, COX6C, COX7C, ATP5PF, NDUFB10, NDUFB7, COX7B, NDUFA7, UQCRB, ATP5PD
